Transcription factor: NCOA1 (nuclear receptor coactivator 1)
Species: Homo sapiens
Database: ChEA3 tissue library, lymphatic
Content: genes co-expressed with the factor in samples of this tissue

Co-expressed genes (300):
SETD2, SP1, NIPBL, KDM3A, MED13, UBR5, BRD10, BRAF, PHF3, EPB41, KDM3B, SCAF8, RFX7, POGZ, RALGAPB, CHD2, ATXN7, CEP350, DYRK1A, USP34, CCNT1, ASH1L, TET2, TP53BP2, PUM2,
MSL2, PIAS1, GATAD2B, KAT6A, ALMS1, MFSD6, ETV3, USP24, KANSL1, TCF20, ETV6, CNOT1, BRWD3, KMT2A, FYB1, SETD5, WAC, AFF1, PHF12, NIN, MTRNR2L11, GNA13, PRRC2C, RAB21, TTC3,
UBN2, SIK3, ICE1, KCNA3, AFTPH, BPTF, HELB, POU2F1, WAPL, ELF1, PPTC7, RBM33, RBM27, ATXN7L1, RNF38, SPEN, PCM1, HIVEP1, MAP3K2, CHD6, EP300, MARF1, PBRM1, PCF11, NF1,
TNKS2, RSBN1, SEC24B, EEIG2, ZNF609, IKZF1, RPL39P28, SMAD4, BAZ1B, ZNF398, ARID5B, SIPA1L1, TAB2, PPM1A, CREBBP, ANKRD17, TUT4, MXI1, RLF, BAZ1A, LYST, SESN3, ZBTB25, MEX3C, TNKS,
CCSER2, SIN3A, CCNI, SP3, WNK1, CDK12, HIVEP2, ANKHD1, OXSR1, PHC3, COBLL1, DOCK11, NR3C1, ASXL2, GSK3B, NSD3, EPC2, ZNF746, FAM13B, HMGN1P2, BRPF3, SOD2, MLLT10, TRAV39, CTCF,
NECTIN4-AS1, ARID2, NELL2, BACH2, SART3, NCOA6, TRAJ27, CLASP1, NUP153, PNRC1, ACVR2B, UBR4, BICRAL, PAPOLA, PAXIP1, SLAIN1, DDX18, VPS13D, NFATC2, ABLIM1, ITCH, DICER1, PAPOLG, TRRAP, TRAV29DV5,
USF3, SCAF4, TRAJ55, CASK, TRAJ25, AIG1P1, VWA8, EMSY, RALGAPA1, FBXL20, KLHL24, KAT6B, MBD5, SRRM1, CBFA2T2, CD3G, RP11-274B21.1, ETS1, RNF169, KMT2C, C12orf42, MYSM1, PTBP3, FAM228B, P2RY10,
ZBTB37, ELK4, USP7, DDX6, RANBP9, TRAV12-1, STK33, TCP11L2, MED13L, ZDHHC2, IGKV1-6, RP11-392O18.2, TLE4, FOXP1, AMIGO1, REL, RNMT, SYNE2, TRAPPC10, GAB2, SLAIN2, PLEKHA5, TRBV24-1, AL691477.1, ITPKB,
ZHX2, CCR7, SLFN5, ZNF236, CEP95, PHF2, MAP3K9, AGO1, ZBTB4, AC010733.5, SMARCC1, PRDM2, PRDM4, RUNX1, MTRNR2L6, CHD8, TMEM131L, TSHZ2, OLA1P3, GOLGA5P1, DNAJC19P5, UTY, MGA, DOP1A, CASC3,
EML5, KMT5B, PTPRC, CCDC174, FNBP1, KDM6B, RP11-536C10.3, UBL3, ZNF264, SERTAD2, ATG2B, UBE2V1P1, PRPF8, TRAJ16, OTUD4, PABPC1, BCL2, TLK2, KDM7A, CEP120, JMJD1C, ATXN2, TRAV23DV6, EBF1, FGF9,
SLC16A7, AC005086.2, RP11-256K9.1, RABEP1, EDEM1, CSGALNACT2, TRAJ22, IGLJ3, CTD-2007N20.1, IGHV3-36, ZBTB11, QSER1, RBM26, CRTC3, ZNF621, RP11-455G16.1, TRAJ50, AGFG1, RP11-627K11.3, ZFC3H1, BRWD1, MKLN1, PIK3C3, CDKN1B, RC3H1,
MED14, RP11-539G18.1, PDZD8, PATL1, MTRNR2L1, NDST2, ZCCHC2, ABI2, AC004824.1, AC004824.2, TRAV38-2DV8, PURA, GCNT4, ANKHD1-EIF4EBP3, ZC3H11A, ZNF91, MAP3K5, MTRNR2L8, HLA-U, DCAF16, SENP1, ZEB1, DNAJC21, TRAJ32, SMAD3
